Spondylitis, Ankylosing
Homo sapiens, Enrichr library PhenGenI Association 2021

Set type: genes mapped to variants associated with a trait
Resource: https://www.ncbi.nlm.nih.gov/gap/phegeni

Genes (96):
- ADCY7 (adenylate cyclase 7)
- ADGRL2 (adhesion G protein-coupled receptor L2)
- ADRA1B (adrenoceptor alpha 1B)
- AIMP1P2 (aminoacyl tRNA synthetase complex interacting multifunctional protein 1 pseudogene 2)
- ALDH7A1P4 (aldehyde dehydrogenase 7 family member A1 pseudogene 4)
- ANKRD55 (ankyrin repeat domain 55)
- ANO6 (anoctamin 6)
- ANTXR2 (ANTXR cell adhesion molecule 2)
- ATG16L1 (autophagy related 16 like 1)
- ATP8A2P1 (ATPase phospholipid transporting 8A2 pseudogene 1)
- ATXN2L (ataxin 2 like)
- CARD9 (caspase recruitment domain family member 9)
- CARINH (colitis associated IRF1 antisense regulator of intestinal homeostasis)
- CEP57L1 (centrosomal protein 57 like 1)
- CRB1 (crumbs cell polarity complex component 1)
- CSF2RB (colony stimulating factor 2 receptor subunit beta)
- CYTL1 (cytokine like 1)
- DAG1 (dystroglycan 1)
- DCTD (dCMP deaminase)
- DHFRP2 (dihydrofolate reductase pseudogene 2)
- EDIL3 (EGF like and discoidin domains 3)
- ERAP1 (endoplasmic reticulum aminopeptidase 1)
- ERAP2 (endoplasmic reticulum aminopeptidase 2)
- FGFR3P1 (fibroblast growth factor receptor 3 pseudogene 1)
- FNBP1 (formin binding protein 1)
- FUT2 (fucosyltransferase 2 (H blood group))
- GMEB2 (glucocorticoid modulatory element binding protein 2)
- GPR35 (G protein-coupled receptor 35)
- GSDMB (gasdermin B)
- HNRNPA1P41 (heterogeneous nuclear ribonucleoprotein A1 pseudogene 41)
- IGF2 (insulin like growth factor 2)
- IGF2-AS (IGF2 antisense RNA)
- IL10 (interleukin 10)
- IL1R1 (interleukin 1 receptor type 1)
- IL1R2 (interleukin 1 receptor type 2)
- IL21-AS1 (IL21 antisense RNA 1)
- IL23R (interleukin 23 receptor)
- IL2RA (interleukin 2 receptor subunit alpha)
- INS-IGF2 (INS-IGF2 readthrough)
- JAK2 (Janus kinase 2)
- KEAP1 (kelch like ECH associated protein 1)
- KIF21B (kinesin family member 21B)
- KPNB1 (karyopherin subunit beta 1)
- LDHAP1 (lactate dehydrogenase A pseudogene 1)
- LINC00460 (long independently transcribed non-coding RNA 460)
- LINC00603 (long independently transcribed non-coding RNA 603)
- LINC00892 (long independently transcribed non-coding RNA 892)
- LINC00993 (long independently transcribed non-coding RNA 993)
- LINC01250 (long independently transcribed non-coding RNA 1250)
- LOC101927156
- LOC101929072
- LOC401478 (uncharacterized LOC401478)
- LRRK2 (leucine rich repeat kinase 2)
- LTBR (lymphotoxin beta receptor)
- LURAP1L (leucine rich adaptor protein 1 like)
- LURAP1L-AS1 (LURAP1L antisense RNA 1)
- MALRD1 (MAM and LDL receptor class A domain containing 1)
- MAPRE1P1 (MAPRE1 pseudogene 1)
- MICA (MHC class I polypeptide-related sequence A)
- MIR1305 (microRNA 1305)
- MIR4425 (microRNA 4425)
- MIR4772 (microRNA 4772)
- MIR5192 (microRNA 5192)
- MIR6731 (microRNA 6731)
- MIR934 (microRNA 934)
- MTCO1P2 (MT-CO1 pseudogene 2)
- NKD1 (NKD inhibitor of Wnt signaling pathway 1)
- NKX2-3 (NK2 homeobox 3)
- NPAS3 (neuronal PAS domain protein 3)
- NPIPB6 (nuclear pore complex interacting protein family member B6)
- PDE4A (phosphodiesterase 4A)
- PHTF1 (putative homeodomain transcription factor 1)
- PTCHD3P3 (patched domain containing 3 pseudogene 3)
- PTGER4 (prostaglandin E receptor 4)
- RNU4ATAC2P (RNA, U4atac small nuclear 2, pseudogene)
- RPL13AP14 (ribosomal protein L13a pseudogene 14)
- RPL23AP12 (ribosomal protein L23a pseudogene 12)
- RPL31P10 (ribosomal protein L31 pseudogene 10)
- RPL35P9 (ribosomal protein L35 pseudogene 9)
- RPS14P1 (ribosomal protein S14 pseudogene 1)
- RPSAP64 (ribosomal protein SA pseudogene 64)
- SBK1 (SH3 domain binding kinase 1)
- SLC25A28 (solute carrier family 25 member 28)
- SLC25A38P1 (SLC25A38 pseudogene 1)
- SLC9A4 (solute carrier family 9 member A4)
- SMAD3 (SMAD family member 3)
- SNORD61 (small nucleolar RNA, C/D box 61)
- SRRM1P3 (serine/arginine repetitive matrix 1 pseudogene 3)
- STMN3 (stathmin 3)
- SUOX (sulfite oxidase)
- TBKBP1 (TBK1 binding protein 1)
- TMEM17 (transmembrane protein 17)
- TNFSF15 (TNF superfamily member 15)
- ZMIZ1 (zinc finger MIZ-type containing 1)
- ZNF365 (zinc finger protein 365)
- ZPBP2 (zona pellucida binding protein 2)
